Organism: Mus musculus
Source: miEAA, GO Annotations indirect mature

microRNAs (10):
- mmu-miR-425-5p
- mmu-miR-143-5p
- mmu-miR-330-5p
- mmu-miR-124-3p
- mmu-miR-26a-5p
- mmu-miR-301b-3p
- mmu-miR-30e-5p
- mmu-miR-340-5p
- mmu-miR-1a-3p
- mmu-miR-133a-3p

microRNA set: regulation of attachment of spindle microtubules to kinetochore (GO:0051988)
